AIM2 inflammasome complex assembly
Sus scrofa, Gene Ontology annotations

The aggregation, arrangement and bonding together of a set of components to form the AIM2 inflammasome complex.

Identifier: GO:0140970
Parent terms: is a protein-containing complex assembly
Aspect: biological process
Evidence codes: IEA electronic annotation

Genes annotated directly (1):
- CASP1 (caspase 1): involved in, IEA
